protein localization to vacuole
Dictyostelium discoideum, Gene Ontology annotations

A process in which a protein is transported to, or maintained at, a location in a vacuole.

Identifier: GO:0072665
Synonyms: protein localisation to vacuole
Parent terms: is a protein localization to organelle
Child terms with annotated genes: protein targeting to vacuole (8); protein transport to vacuole involved in ubiquitin-dependent protein catabolic process via the multivesicular body sorting pathway (6); protein localization to lysosome (4); protein localization to vacuolar membrane (1)
Aspect: biological process
Evidence codes: IBA biological aspect of ancestor; IMP mutant phenotype

Genes annotated directly (2):
- cpnA (copine A): acts upstream of or within, IMP (has input patA) PMID:40706150
- DDB_G0287405 (LMBR1-like conserved region-containing protein): involved in, IBA

Further genes annotated to more specific terms (19):
- vps36 (vacuolar protein sorting 36)
- DDB_G0283355 (hypothetical protein)
- DDB_G0291948 (hypothetical protein)
- vps28 (vacuolar protein sorting 28 family protein)
- vps22 (EAP30 family protein)
- DDB_G0284133 (hypothetical protein)
- rab11A (Rab GTPase)
- ap3d1 (adaptor-related protein complex 3, delta 1 subunit)
- DDB_G0283567 (hypothetical protein)
- mon1 (DUF254 family protein)
- vps37 (Modifier of rudimentary family protein)
- vps25 (vacuolar protein sorting 25)
- vps41 (7-fold repeat in clathrin and VPS proteins repeat-containing protein)
- vps15 (VPS15 family protein kinase)
- phg1a (TM9 protein A)
- alxA (ALG-2 interacting protein X)
- tom1 (GAT domain-containing protein)
- vps46 (SNF7 family protein)
- vps8 (RING zinc finger-containing protein)
